Organism: Homo sapiens
Source: ChEA3 tissue library, retina
Content: genes co-expressed with the factor in samples of this tissue

Co-expressed genes (300):
DNM2, SND1, PARP12, PHLDB3, TLCD1, NPLOC4, CLPP, BAK1, GCAT, MPST, PRKD2, SYMPK, ST6GALNAC4, FAM174C, TMCO4, GRWD1, KIF1C, GMPPA, AKT1S1, PES1, TRMT2B, SLC50A1, SYNGR2, CLPTM1L, ZDHHC12,
ASCC2, MVB12A, PRICKLE3, TLCD3A, AGPAT2, TMEM102, MAPKAPK3, SPATA12, TRAF7, C19orf47, MRPL37, SH3GL1, IPO4, CTNS, SLC35E4, SLC7A5, EPHB4, CERS2, QPCTL, TMEM161A, PGAP6, RNF135, HM13, STAP2, ELOVL1,
COASY, GRHPR, HSCB, RAB34, RPS2, LTBR, RRP1, MAGT1, GMEB2, IQSEC2, EARS2, SHKBP1, AP5B1, ELF4, NADK, SLC25A39, WDR81, MAP3K11, RGS19, SPR, TSPO, PNPLA6, SLC39A1, TTC38, PSMB8,
GPX1, UNC45A, UNC93B1, SEPTIN9, SLC38A12, NMRAL1, MAP2K2, TRIM16L, ZNF860, NME4, B9D1, TCIRG1, GFUS, RPLP1, SLC3A2, PGLS, SMOX, AIFM2, RP11-345J4.5, SLC9A1, HSD17B1, IFI35, STXBP2, CTU2, APRT,
TMUB1, SURF4, UAP1L1, SLC25A10, CENPB, APEX2, CYB5R3, CCDC61, DAP, HS1BP3, CMBL, EFTUD2, FECH, SLC25A1, ARAF, ACSF2, KCTD14, CORO1B, TRADD, ELOF1, BCL2L12, RPN1, GALK1, SLC35A2, PHB1,
AGTRAP, SH3KBP1, PAK4, SLC52A2, SCAMP4, HFE, HPS1, SCAMP2, POLDIP2, CAPN1, SLC35E1, RHOD, MCCC2, CTDSPL, BLVRB, AKT2, IRF3, MET, BABAM1, TPI1P2, RNPEPL1, SNAPC2, POLR2E, APEH, RPS6KB2,
ERCC1, EHBP1L1, ELL, PTPN1, NINJ1, BRI3, B9D2, YIPF2, BCL9L, ADAMTSL5, RHBDF2, SEC13, SLC8B1, TTLL12, STT3A, CDK16, EIF3G, POMGNT1, NEK8, THOP1, SPATS2L, ABCD1, HSF1, TXNRD2, RFXANK,
PIH1D1, RETSAT, ATG2A, PSKH1, SLC12A4, TTC7A, RIN3, RELA, SLC16A3, ZNF584, SERHL2, BACE2, BTN2A2, PIEZO1, TEAD4, DUSP7, ABCC1, MSRB1, SLC9A8, SPNS1, PPP6R1, CCDC22, BCAT2, CRAT, SLC67A1,
ICAM3, RPL18A, EXOC3, ZNF576, ADGRE5, SUMF2, SNF8, TUBGCP2, HOMER3, GPX4, ASL, EEF2, SIX5, ZC3H7B, LMF2, DDOST, TST, HMGXB3, TRIP10, PIGO, EIF3D, NLRX1, ISOC2, LYL1, RILP,
ELK1, ZNF600, VPS26C, ATP13A1, CNOT12, VPS37B, INF2, RITA1, ADAM15, TMEM185B, ALG1, FPGS, ERCC2, PLEC, ITPRIPL2, DDX28, SDF2L1, NME2, SYDE1, CIB1, MED26, RAB5C, TEN1, NFKBIE, NOB1,
BCAR1, SMARCD2, PRKCSH, MROH1, NCLN, MAN2B1, YIF1A, HACD1, MAP1S, ACAA1, NUDT22, ZNF581, ZP3, G6PC3, RBBP8, HLA-A, TALDO1, ARMC7, TAP1, PLXNB2, COG8, THAP4, ORAI1, DRG2, KDELR1,
MED18, VANGL1, PHKA1, DHRSX, COPE, SKIC2, SOAT1, HSD3B7, PPIF, SSH3, CCDC102A, TMEM214, TUFM, EEF2KMT, HMG20B, PTPN14, KCTD21, FUCA2, SLC71A2, KIAA0930, ARAP1, TRABD, INTS5, RFX1, GGT1

Transcription factor: ZNF526 (zinc finger protein 526)
